ZNF584 (Homo sapiens): relations recorded in curated interaction databases

ZNF584 interacts with APP (IntAct) [PMID 31413325, 35914814]; CBX5 (BioGRID) [PMID 33961781]; DDX39A (BioGRID) [PMID 32393512]; LRP4 (BioGRID) [PMID 33961781]; LZTR1 (IntAct/BioGRID) [PMID 20211142]; MPP1 (BioGRID) [PMID 33961781]; MTCL2 (BioGRID) [PMID 33961781]; PRNP (BioGRID) [PMID 36543142]; RNF41 (BioGRID) [PMID 33961781]; SORL1 (BioGRID) [PMID 33961781]; TRIM28 (BioGRID) [PMID 33961781].